GPC1
Homo sapiens, Harmonizome dataset Pathway Commons Protein-Protein Interactions

glypican 1. Cell surface heparan sulfate proteoglycans are composed of a membrane-associated protein core substituted with a variable number of heparan sulfate chains. Members of the glypican-related integral membrane proteoglycan family (GRIPS) contain a core protein anchored to the cytoplasmic membrane via a glycosyl phosphatidylinositol linkage. These proteins may play a role in the control of cell division and growth regulation. [provided by RefSeq, Jul 2008] (NCBI Entrez Gene Database, 2817)

Link: http://www.ncbi.nlm.nih.gov/gene/2817
Set type: interacting protein
Association: protein-protein associations from low-throughput or high-throughput protein-protein interaction data
Measurement: association by data aggregation

Genes (52):
APP, B3GALT6, B3GAT1, B3GAT2, B3GAT3, B4GALT7, BLK, CDC42, COL18A1, CRIPTO, EXT1, EXT2, FGR, FSTL1, FYN, GLCE, GXYLT1, HCK, HPSE, HPSE2, HS2ST1, HS3ST1, HS3ST2, HS3ST3A1, HS3ST3B1,
HS3ST4, HS3ST5, HS3ST6, HS6ST1, HS6ST2, HS6ST3, LCK, LRP1, LRP10, LRP12, LRP2, LRP8, LYN, NDST1, NDST2, NDST3, NDST4, PFDN5, RAC1, ROBO1, SLIT1, SLIT2, SMAD2, SRC, UBC,
VEGFA, YES1
